Organism: Mus musculus
Source: MSigDB 2026.2.Mm, GO biological process

Members (39):
Kcnq1, Cbarp, Rgs9, Kcne1, Calm1, Oprl1, Pten, Dysf, Mtnr1b, Mrln, Fmr1, Snx27, Tlr9, Erln, Kcne3, Cabp1, Park7, Ank3, Kcnrg, Gopc, Pkd2, Pln, Fxyd2, Calm3, Kcnab1,
Calm2, Cacnb3, Sln, Ubqln1, Cacna1f, Gpr35, Cttnbp2nl, Arln, Grk6, Zfas1, Crbn, Insr, Kcne2, Map3k7

Gene set: GOBP_NEGATIVE_REGULATION_OF_TRANSPORTER_ACTIVITY
negative regulation of transporter activity
Exact source: GO:0032410
